microRNA set: NCOA3
Species: Homo sapiens
Database: miEAA, TransmiR Transcription factors precursor

microRNAs (7):
- hsa-mir-10396a
- hsa-mir-3648-2
- hsa-mir-4686
- hsa-mir-6775
- hsa-mir-5093
- hsa-mir-6859-1
- hsa-mir-4485
